C1orf53 (Homo sapiens): relations recorded in curated interaction databases

C1orf53 interacts with DCXR (BioGRID) [PMID 31536960]; HINT1 (BioGRID) [PMID 31536960].